Organism: Mus musculus
Source: TransmiR v3, ChIP-seq

Level 1: binding at a predicted promoter (48):
mmu-mir-497a, mmu-mir-5112, mmu-mir-12188, mmu-mir-101a, mmu-mir-5106, mmu-mir-718, mmu-mir-5104b, mmu-mir-7653, mmu-mir-330, mmu-mir-6409, mmu-mir-6899, mmu-mir-7666, mmu-mir-3569, mmu-mir-7065, mmu-mir-7049, mmu-mir-6938, mmu-mir-12187, mmu-mir-21a, mmu-mir-9-3, mmu-mir-195a, mmu-mir-6926, mmu-mir-8107, mmu-mir-1942, mmu-mir-7021, mmu-mir-101c,
mmu-mir-6376, mmu-mir-497b, mmu-mir-187, mmu-mir-6236, mmu-mir-8099-1, mmu-mir-1956, mmu-mir-5119, mmu-mir-688, mmu-mir-3086, mmu-mir-5615-1, mmu-mir-12197, mmu-mir-674, mmu-mir-5620, mmu-mir-695, mmu-mir-3473d, mmu-mir-7053, mmu-mir-3473c, mmu-mir-22, mmu-mir-138-2, mmu-mir-12206, mmu-mir-7237, mmu-mir-484, mmu-mir-7687

Level 2: binding at a promoter supported by high-throughput data (141):
- mmu-mir-7079
- mmu-mir-7669
- mmu-mir-3473g
- mmu-mir-6946
- mmu-mir-6942
- mmu-mir-7006
- mmu-mir-106b
- mmu-mir-7073
- mmu-mir-7027
- mmu-mir-686
- mmu-mir-6975
- mmu-mir-1291
- mmu-mir-1930
- mmu-mir-30c-1
- mmu-mir-3091
- mmu-mir-6905
- mmu-mir-7059
- mmu-mir-3066
- mmu-let-7g
- mmu-mir-7082
- mmu-mir-6912
- mmu-mir-719
- mmu-mir-6913
- mmu-mir-7037
- mmu-mir-6988
- mmu-mir-3112
- mmu-mir-186
- mmu-mir-7024
- mmu-mir-6954
- mmu-mir-6920
- mmu-mir-140
- mmu-mir-3535
- mmu-mir-7219
- mmu-mir-6986
- mmu-let-7i
- mmu-mir-7071
- mmu-mir-5621
- mmu-mir-6943
- mmu-mir-16-2
- mmu-mir-6902
- mmu-mir-8092
- mmu-mir-93
- mmu-mir-6958
- mmu-mir-25
- mmu-mir-320
- mmu-mir-7069
- mmu-mir-3062
- mmu-mir-3572
- mmu-mir-5132
- mmu-mir-98
- mmu-mir-33
- mmu-mir-3064
- mmu-mir-130a
- mmu-mir-15b
- mmu-mir-3077
- mmu-mir-7075
- mmu-mir-5623
- mmu-let-7f-2
- mmu-mir-707
- mmu-let-7a-1
- mmu-mir-1982
- mmu-mir-7663
- mmu-mir-3618
- mmu-mir-706
- mmu-mir-1964
- mmu-mir-148a
- mmu-mir-7029
- mmu-mir-6371
- mmu-mir-7003
- mmu-mir-6996
- mmu-mir-1954
- mmu-mir-7654
- mmu-mir-6994
- mmu-mir-7038
- mmu-mir-6516
- mmu-mir-709
- mmu-mir-3084-2
- mmu-mir-3098
- mmu-mir-7068
- mmu-mir-6345
- mmu-mir-6932
- mmu-mir-103-2
- mmu-mir-148b
- mmu-mir-6951
- mmu-mir-7670
- mmu-mir-7090
- mmu-mir-32
- mmu-mir-7036a
- mmu-mir-677
- mmu-mir-7026
- mmu-mir-3068
- mmu-mir-7650
- mmu-mir-142a
- mmu-mir-3113
- mmu-mir-7064
- mmu-mir-1894
- mmu-mir-1960
- mmu-mir-1893
- mmu-mir-6399
- mmu-mir-8112
- mmu-mir-6984
- mmu-mir-5133
- mmu-mir-1938
- mmu-mir-207
- mmu-mir-1934
- mmu-mir-598
- mmu-mir-1962
- mmu-mir-6928
- mmu-mir-6898
- mmu-let-7f-1
- mmu-mir-1191a
- mmu-mir-664
- mmu-mir-1306
- mmu-mir-7081
- mmu-mir-7674
- mmu-let-7d
- mmu-mir-3076
- mmu-mir-8094
- mmu-mir-7067
- mmu-mir-3061
- mmu-mir-1843b
- mmu-mir-7238
- mmu-mir-6947
- mmu-mir-702
- mmu-mir-3082
- mmu-mir-5122
- mmu-mir-8114
- mmu-mir-301a
- mmu-mir-8102
- mmu-mir-7a-1
- mmu-mir-30e
- mmu-mir-6907
- mmu-mir-6948
- mmu-mir-678
- mmu-mir-1949
- mmu-mir-5121
- mmu-mir-6910
- mmu-mir-7667
- mmu-mir-423
- mmu-mir-6900
- mmu-mir-6935

Transcription factor: Brd2 (bromodomain containing 2)
